Organism: Homo sapiens
Source: HGNC gene groups

Members (1):
- ANKH (ANKH inorganic pyrophosphate transport regulator)

Gene group: Solute carrier family 62 (SLC62, ANKH)
References: PMID:10894769.
Identifier: HGNC group 2211
Parent terms: subgroup of Solute carrier families (SLC)
